pulmonary systemic sclerosis
Homo sapiens, Harmonizome dataset GWASdb SNP-Disease Associations

Link: http://jjwanglab.org/gwasdb/gwasdb2/gwasdb2/go_trait/DOID:1578
Set type: disease
Association: gene-disease associations by manual GWAS curation
Measurement: genetic association by data aggregation from genome-wide association and other genetic association studies

Genes (46):
STAT4, ITGAM, PXK, KIAA0319L, LOC100506023, LRMDA, JAZF1, TNIP1, IL12RB2, SAMD9L, ANKS1A, ATG5, AVEN, LINC00305, GRB2, PHRF1, CLCA1, BANP, MACROD2, RAMP1, CNTNAP2, BBS5, GRK4, UPK1B, DPH2,
ABCC9, STPG2, TTC7A, RHPN2, TMTC1, PDE4B, ANKRD44, ITPR1, LAMC2, IKZF3, ICA1, ADARB2, UBE2L3, SORCS2, BANK1, PALM2AKAP2, TMEM39A, RSBN1, SOX5, FCGR2A, MCAT
